Kinase: COQ8A (coenzyme Q8A)
Organism: Homo sapiens
Source: KEA3, prePPI library
Content: binding partners predicted by PrePPI

Interacting proteins (141):
ACVR1C, ACVR2B, ADCK1, ADCK2, ADCK5, AGGF1, AGTRAP, AKT1, AKT2, AURKA, BMX, BRF2, CAB39, CABLES2, CAMKK2, CAMKV, CCNA2, CCNB1, CCND3, CCNE1, CCNF, CCNG1, CCNG2, CCNY, CCNYL1,
CDK11B, CDK13, CDK2, CDK5, CDK5R1, CDK5R2, CDK9, CHEK1, CNPPD1, COQ5, COQ7, COQ8A, COQ8B, COX5A, CSK, CSNK1G2, CSNK2A1, CSNK2A2, CSNK2A3, CSNK2B, CUL4A, DAPK1, DAPK2, DAPK3, DIPK1B,
EGFR, EP300, ERN2, EZR, FKBP1A, FKBP1B, FKBP5, GRB2, GRK2, GRK5, GSK3B, HIPK3, HSP90AA1, HSP90AB1, HSPA4, IKBKB, ILK, INSR, IRAK1, IRAK2, IRAK4, JAK3, KALRN, LDAF1, LIMK1,
LRRK2, MAP2K7, MAP3K21, MAP3K5, MAP3K7, MAPK1, MAPK12, MAPK14, MAPK3, MAPK4, MAPKAPK5, MATK, MKNK2, MRPL58, NEK10, NEK7, NEK9, NPR1, NRBP2, PAICS, PAK1, PAK2, PDPK1, PHB1, PHKG1,
PHKG2, PIM3, PKDCC, PKM, PKN3, PLK1, PNCK, PRKAA1, PRKACA, PRKACB, PRKCD, PRKCQ, PRKCZ, PRKY, PSKH1, PSMD4, RAB1A, RABAC1, RAD23B, RAF1, REEP6, RERE, RIOK3, SCYL1, SCYL3,
SRC, SRPK1, STK11, STK25, STK26, SUMO1, TFIP11, TMEM239, TP53RK, TRIB3, VARS1, VCP, VRK3, YWHAB, YWHAE, YWHAZ
